Organism: Xenopus laevis
Source: Gene Ontology annotations
Aspect: biological process
Evidence codes: IEA electronic annotation; ISS sequence or structural similarity

Genes annotated directly (6):
- usp10.L (ubiquitin specific peptidase 10 L homeolog): acts upstream of or within, ISS
- cisd2.S (CDGSH iron sulfur domain 2 S homeolog): acts upstream of or within, IEA; ISS
- cisd2.L (CDGSH iron sulfur domain 2 L homeolog): acts upstream of or within, IEA; ISS
- dcaf12.L (DDB1 and CUL4 associated factor 12 L homeolog): acts upstream of, ISS
- dcaf12.S (DDB1 and CUL4 associated factor 12 S homeolog): acts upstream of, ISS
- usp10.S (ubiquitin specific peptidase 10 S homeolog): acts upstream of or within, ISS

Genes annotated directly: acts upstream of or within, IEA (16):
rmc1.L, atg13.L, mtcl2.S, pip4k2b.L, pip4k2a.S, pip4k2a.L, mtcl2.L, atm.L, cisd1.L, pip4k2c.L, pip4k2b.S, atg13.S, cisd1.S, wdr41.L, mtcl1.S, mtcl1.L

Further genes annotated to more specific terms (19):
- ambra1.S
- becn1.L
- cptp.L (ceramide-1-phosphate transfer protein L homeolog)
- csnk2a1.S (casein kinase 2, alpha 1 polypeptide S homeolog)
- ctsa.L (cathepsin A L homeolog)
- foxk2.L (forkhead box K2 L homeolog)
- foxo1.L (forkhead box O1 L homeolog)
- foxo3.L (forkhead box O3 L homeolog)
- gba1.L (glucosylceramidase beta 1 L homeolog)
- ikbke.L (inhibitor of nuclear factor kappa B kinase subunit epsilon L homeolog)
- mtor.L (mechanistic target of rapamycin kinase L homeolog)
- rnf152.L (ring finger protein 152 L homeolog)
- rnf152.S (ring finger protein 152 S homeolog)
- sh3bp4.L (SH3-domain binding protein 4 L homeolog)
- sh3bp4.S (SH3-domain binding protein 4 S homeolog)
- tbk1.L (TANK binding kinase 1 L homeolog)
- tsc2.L (TSC complex subunit 2 L homeolog)
- wdr45.S (WD repeat domain 45 S homeolog)
- wipi1.S (WD repeat domain, phosphoinositide interacting 1 S homeolog)

GO term: regulation of autophagy
Any process that modulates the frequency, rate or extent of autophagy. Autophagy is the process in which cells digest parts of their own cytoplasm.
Identifier: GO:0010506
Parent terms: is a regulation of catabolic process
Regulates: regulates autophagy
Child terms with annotated genes: negative regulation of autophagy (4); positive regulation of autophagy (13); regulation of macroautophagy (7); regulation of chaperone-mediated autophagy (1)
